# folic acid transport

Organism: Xenopus tropicalis
Source: Gene Ontology annotations
Aspect: biological process
Evidence codes: IBA biological aspect of ancestor

The directed movement of folic acid (pteroylglutamic acid) into, out of or within a cell, or between cells, by means of some agent such as a transporter or pore. Folic acid is widely distributed as a member of the vitamin B complex and is essential for the synthesis of purine and pyrimidines.

Genes annotated directly (1):
- folr1 (folate receptor alpha): involved in, IBA

Further genes annotated to more specific terms (1):
- slc19a1 (solute carrier family 19 (folate transporter), member 1)

Identifier: GO:0015884
Synonyms: folate transport; vitamin B9 transport; vitamin M transport
Parent terms: is a dicarboxylic acid transport; is a vitamin transport; is a modified amino acid transport
Child terms with annotated genes: folate transmembrane transport (1)
